Organism: Homo sapiens
Source: Harmonizome dataset GDSC Cell Line Gene Expression Profiles
Set type: cell line
Association: gene-cell line associations by differential expression of gene across cell lines
Measurement: gene expression by microarray

High expression (213):
ANTXR1 MTMR4 RRP15 CNGA3 NHLH1 BRCA1 PARP6 ST6GALNAC5 KCNB2 DHX40 RFX7 ZBTB18 CBX4 NCAN RUNDC3A CPT2 DET1 NUP133 DUSP12 SETMAR CAMKV RAB4A PHOX2B NTRK1 CHRNA3
TULP4 ENOX2 AP3B2 MED13 TTBK2 LRRC42 DPP6 APPBP2 NHLH2 ATP1A3 COG2 IQSEC1 LRRC40 VPS45 ZNF124 USP24 DYNC1LI1 ZNF280D EXO1 CEP170 HPCA CHRNB4 PAQR3 ELAVL4 DNAJB5
ESRRG ZNF536 ZNF189 CASD1 CLK2 LRRC49 LCMT2 CEP68 RBM15B TP53BP2 CNTNAP2 TLX2 MEIS1 EIF1B SETDB1 NBR2 CCDC88A SYN2 ELAVL2 PTGFR TLK2 NSF MMD SPHAR PRCC
CA11 TTC4 NMNAT2 ANGEL2 PCGF1 RAMP2 ARHGEF2 WASF3 ANKRD46 B3GALT2 RAB3GAP2 MAP4K4 GDAP1L1 NIT1 TRIM66 DDX1 SMAD9 MYRIP WDR82 CBX1 ZIC3 INTS7 RBM8A RAB6B MAT2A
RGS7 LARP6 FEM1B ARL17A NEUROD1 KCNJ4 GAL MRPL46 DCP1A CIRBP ANK2 ATP6V1G2 PAK5 RMDN3 ZKSCAN7 RBMS3 EPS15 HAND2-AS1 SSTR2 NNAT MPP3 CNTFR ICE2 SCAPER MAB21L1
MAPK10 CBS KAT7 ERCC8 GRK4 PPOX NVL ACTL6B RIMS3 FLAD1 CAMSAP1 KIAA0408 RBM34 AARSD1 DCX USP6 CAMLG AUTS2 PKIA ATF6 PRIM1 TMEM35A ADNP2 PRR3 H1-0
CHRNA5 FLJ42627 TBCE RUNDC3B SYT11 RCN2 GNAO1 NFASC FANCF ZNF629 ADAMTS20 PRSS12 CRMP1 USP33 GFRA2 POPDC2 PAK3 THAP10 HTR3A THOC1 SYT1 PSMC5 MCC CRB1 DUSP26
NHLRC2 TSPYL4 ARL4D ZBED4 CLASP2 LDB3 TRAF5 NBEA SEZ6L RNF20 TOMM20 IGSF3 TIMM9 DBH ANP32A CDC7 SLC6A15 POLR3F RTN1 CDK5RAP3 DEDD CAMSAP2 SMAD5 ACVR2B MSTO1
SYNGR4 MLH1 SATB1 ZNF195 MPP2 ATP2B2 PHOX2A RSAD1 DCAF7 TBL1Y ZNF281 MAGOH DHX8

Low expression (597):
CD55, EFHD2, NECAP2, DUSP22, SGK3, CDYL, TRIM38, EGF, HOXB9, TUBA3C, GADD45B, TDRD7, STAT6, ALOX5AP, S100A11, GABARAPL3, GK2, CRYGC, HOXA11, SLC17A3, GSPT2, IMPA2, CASP4, PACSIN3, WWTR1,
PCSK1, VWA1, ADGRE5, SDF4, SKAP2, SYCP2, HLA-E, GFM1, RPP40, FAM90A1, ITGAL, SNX10, KRT38, PTPN22, CHMP1A, KITLG, TULP2, FUT6, ENTPD2, NR1H4, CFLAR, ERMAP, MFAP5, SLC8A1, SERPINB8,
DYRK4, CASP8, MYO1D, NFS1, TRIM14, ABCA4, CDKN2B, KIR2DS2, GCM1, PSMB9, MT1H, LST1, CMAHP, NCF2, CASQ1, FEZF2, P2RX6, KIF1C, AKR7A3, FSHR, CDH9, TAP1, VTCN1, VPS13D, CIDEA,
DNASE2B, ELF5, LYVE1, FOLR3, SERPINB1, OR10J1, FCN3, ADAM30, HRH2, MT1M, FABP4, PGK2, PCDHGA3, EGR1, FMO3, EMCN, MPPE1, CSF2, OMP, ERBB2, KIR2DS4, ATP2A1, EPHA3, TRIM29, NDST4,
ABCD1, SLC35C1, ADCY8, PIP5K1B, ZDHHC7, MYCT1, IRGC, MAGEA1, HOXB6, PPP4R4, F11R, TLR7, MPL, S100A10, IFIT2, APRT, SLC27A6, TAL1, RAB1B, CDH4, CXCL6, ZBTB7C, CFAP70, NOTCH2, ABHD4,
PLAAT4, CEACAM6, NRXN3, ZNF671, UBIAD1, TRPM3, GRAMD2B, WNT11, C2, NECAB2, ICAM1, FBP2, HFE, LIPC, SPN, MB, C1S, H2BC15, PPBPP2, NECTIN2, MYO3A, MYOF, MTA2, ADRM1, KLK6,
IDO1, POU4F3, JAK2, TPSD1, NRAP, ADAMTS2, STX4, IGLL1, FOXJ2, CASP10, PSMD5, SLC13A3, TNF, PSMB3, ICAM3, EFNA3, MLH3, OBP2A, CD1B, FABP2, TMEM109, PITX3, ESRRB, SDK1, PAX5,
RIBC2, BFSP2, KCNN3, HTR3B, TAGLN2, BCAM, PDE6H, ABCA1, LOC202181, GRIA1, OR2W1, SDHB, FAM111A, ACRV1, COX4I1, BRINP2, WNT4, ACTR3, LOC400655, DPP4, S1PR4, NBL1, RNASEL, KRT36, RREB1,
ITGB5, CASP9, EDDM3A, IL22RA1, DKK4, COL4A5, TMBIM1, ALDH1A2, CDSN, TAS2R9, SLC2A4, KIR2DS5, ADPRH, PDX1, CD180, BMP5, CEACAM21, NXF2, PKP1, HBB, NR4A3, PLN, WDR55, EPHB4, ELAVL1,
TEX11, SMPX, CD28, KYNU, IRX4, GHR, RASSF9, IL10RA, BPIFA1, IBSP, ALAS2, KRT7, SOX18, ERAP2, HOXA2, CHRM5, SH3BGRL, CYLC2, MT2A, PPP1R13L, F2RL2, AR, MPHOSPH6, MT1X, ALX4,
ENG, GGTLC2, PFKL, KLF11, GNL1, ABCG5, KRT85, SIRPG, KRT35, CD8B, SLC66A3, MMP1, SULT1A2, HSPA2, MYBPC3, DENND2D, DNAI1, CD33, TFPI2, IFITM1, RMST, LBP, CACNA1S, GNRH2, ADAMTS7,
G6PC1, PKLR, MEOX2, SFMBT1, SOSTDC1, HOXB7, MS4A6A, FCMR, PNLIPRP1, HLA-DRB4, RER1, RAC2, APOA1, CBLC, CD40, GZMB, MX2, PAK1IP1, IFNAR2, LUZP1, PNPLA4, KIF24, PSMB8, SP140, TRIP10,
C6, TACSTD2, TRPM1, CES1P1, XIST, KLRC3, KRT13, SP100, LRRC3, PON2, HPS1, CYB561, STAP1, BHMT, MBL2, SSH3, CRTAC1, IFI16, HTR4, LYPLA2, MAGEC1, NOL7, CLEC1B, LOC51145, KAZALD1,
EPS8L2, NR0B2, MT1F, SULT1A1, DCPS, BATF, CCN5, CLC, TGFBI, PTPA, TNFSF9, HCG26, CSH1, TGFB2, HLA-C, CEACAM3, KLHL11, PPP1R3D, EBI3, SERPINB10, LGALS8, SLC10A3, TRPC4, CRYBB3, PRPS1L1,
COPG2, RNASE6, DHX58, ASPA, CD80, DDOST, KRT33B, NDP, GPR87, WDR1, KCND1, CYP39A1, TMEM185B, SLURP1, SLC12A8, HBZ, HTR7P1, AGRP, PCDHGA10, SLC2A2, STOM, LGALS7, ITGB6, PARK7, NAALADL1,
APOBR, DPEP3, TAP2, PCDHB17P, GLG1, PRKCZ, EFCAB14, CHAD, SLC39A2, CCDC87, FOXD3, CEBPE, BIRC3, TAGLN, KCNN4, LRRC32, NXT2, SAT1, ZBTB16, NOMO3, RAG2, PKD2L1, MUC7, TMC5, LASP1,
PLA2R1, VAMP3, CAVIN1, LDLRAP1, PHF11, OR2H2, ANXA10, SLCO2A1, TFEC, TRIM15, AP1G1, WT1-AS, ZNF544, DDX19A, IL18R1, MFN2, ZBED2, AMFR, TAS2R1, SRPRA, AKR7A2, EPN3, RAP2B, CCT8L2, DNALI1,
CTSA, ZP2, ZFP36, PLA2G4C, IL3, MSTN, HOXB1, IL2RG, HOXB8, IL37, LTB4R, SBSPON, IKBKG, TCF21, PTER, CRYBA4, MCOLN3, ZNF335, RPGRIP1, GJA5, CLIC3, SGCA, RBMY2FP, CLEC3B, TRIM21,
GH2, PTH2R, FSCN3, TAS2R3, ZNF460, HLA-DMB, ZBTB7B, SLC5A1, LAMB3, ACAP1, ARHGAP28, CARTPT, BCL3, TNNC2, ZFR2, ENO1, TSPYL5, ELK4, RANBP9, KCNA1, GFRA3, NMUR1, KIR2DL3, EFCC1, MICA,
HMGCL, ELOVL1, MYC, ANXA11, CYP2A13, CXCR2, CCL1, IFIH1, SERPINB3, CSRP1, MYBPH, ALPI, CDC42EP1, HYAL4, GALR1, SYT12, MET, ZBP1, FRK, TRADD, DVL1, FOS, TXK, SERPINF2, HLA-B,
EHBP1L1, GIMAP4, TSPAN8, PSG2, TBC1D2, MYH9, NINJ2, MED26, FAM120A, DSG3, SPAG11B, CXCR5, LRRFIP1, PRNP, HSPB2, CYP11B2, ABLIM3, KIF13A, SLC12A4, APOBEC3G, TERT, HOOK1, MTHFSD, GMDS, TMEM140,
FAM3A, ADGRE1, MEPE, ST8SIA4, PSG7, MMP14, PIWIL2, ITGB2, PRDM1, TRAPPC4, TRIM5, HOXC13, KCMF1, NOC2L, FOXO1, MUC13, H3C7, WWP2, G0S2, SLC44A4, CYB5R2, AGER, FAP, CCL16, UPF1,
NME8, PARP12, NT5E, PSMD14, STIM1, DDO, CFDP1, LHX3, TRPC6, BTC, HGF, GRIK4, GBX2, MOG, RSPH6A, LFNG, MBOAT7, APLNR, TMBIM6, SNAI1, NRGN, RAB25, CXCL3, SYNPO2L, CDK11A,
PAX8, BCAP31, CAPZB, SULT1C2, ANGPTL3, MGAT1, LY6D, MT3, UGT2B17, ALPP, APOC2, HCRT, PINK1, PRG4, DLEC1, TNFAIP3, SLC6A13, TNP1, MS4A12, VDR, IFI30, TIMP1

Gene set: IMR-5
